# myocardial trabeculae hypoplasia

Organism: Mus musculus
Source: Mouse Genome Informatics, Mammalian Phenotype annotations of single-gene genotypes

decrease in the number of normal cells in normal arrangement in the myocardial trabeculae, typically resulting in decreased size

Genes whose perturbation gives this phenotype (13):
- Kdm6a (lysine (K)-specific demethylase 6A): Kdm6a<Gt(RRA094)Byg>/Kdm6a<Gt(RRA094)Byg> PMID:23028370; Kdm6a<tm1b(EUCOMM)Wtsi>/Kdm6a<tm1b(EUCOMM)Wtsi> PMID:23028370
- Btaf1 (B-TFIID TATA-box binding protein associated factor 1): Btaf1<m1Fme>/Btaf1<m1Fme> PMID:21419221
- Pdcd10 (programmed cell death 10): Pdcd10<tm1.1Wami>/Pdcd10<tm1.1Wami> PMID:20371769
- Jmjd6 (jumonji domain containing 6): Jmjd6<tm1Gbf>/Jmjd6<tm1Gbf> PMID:15615595
- Sptbn1 (spectrin beta, non-erythrocytic 1): Sptbn1<tm1a(EUCOMM)Wtsi>/Sptbn1<tm1a(EUCOMM)Wtsi> PMID:24064296
- Akap13 (A kinase anchor protein 13): Akap13<tm1Segj>/Akap13<tm1Segj> PMID:20139090
- Gata4 (GATA binding protein 4): Gata4<tm1Wtp>/Gata4<tm1Wtp> PMID:15464586
- Med1 (mediator complex subunit 1): Med1<tm1Jkr>/Med1<tm1Jkr> PMID:11724781
- Adgrg6 (adhesion G protein-coupled receptor G6): Adgrg6<tm1Lex>/Adgrg6<tm1Lex> PMID:24082093
- Lemd2 (LEM domain containing 2): Lemd2<Gt(DD0639)Wtsi>/Lemd2<Gt(DD0639)Wtsi> PMID:25790465
- Rbm24 (RNA binding motif protein 24): Rbm24<tm1.1Xch>/Rbm24<tm1.1Xch> PMID:29358667
- Gata5 (GATA binding protein 5): Gata5<tm1.2Nemr>/Gata5<tm1.2Nemr> PMID:21633169
- Myh10 (myosin, heavy polypeptide 10, non-muscle): Myh10<ehc>/Myh10<ehc> PMID:29084269

Further genes annotated to more specific terms (45):
- Ankrd17 (ankyrin repeat domain 17)
- Bmp10 (bone morphogenetic protein 10)
- Calr (calreticulin)
- Csnk2a1 (casein kinase 2, alpha 1 polypeptide)
- Dll4 (delta like canonical Notch ligand 4)
- Fadd (Fas associated via death domain)
- Fgf16 (fibroblast growth factor 16)
- Foxh1 (forkhead box H1)
- Grk2 (G protein-coupled receptor kinase 2)
- Gys1 (glycogen synthase 1, muscle)
- Itgav (integrin alpha V)
- Jarid2 (jumonji and AT-rich interaction domain containing 2)
- Jup (junction plakoglobin)
- Lats2 (large tumor suppressor 2)
- Map3k3 (mitogen-activated protein kinase kinase kinase 3)
- Mapk7 (mitogen-activated protein kinase 7)
- Mecom (MDS1 and EVI1 complex locus)
- Med24 (mediator complex subunit 24)
- Mef2c (myocyte enhancer factor 2C)
- Megf8 (multiple EGF-like-domains 8)
- Men1 (multiple endocrine neoplasia 1)
- Mospd3 (motile sperm domain containing 3)
- Mycn (Mycn proto-oncogene, bHLH transcription factor)
- Myl7 (myosin, light polypeptide 7, regulatory)
- Ncoa6 (nuclear receptor coactivator 6)
- Nodal (nodal growth differentiation factor)
- Notch1 (notch 1)
- Nrg1 (neuregulin 1)
- Pdlim3 (PDZ and LIM domain 3)
- Pkp2 (plakophilin 2)
- Rbp4 (retinol binding protein 4, plasma)
- Rbpj (recombination signal binding protein for immunoglobulin kappa J region)
- Rxra (retinoid X receptor alpha)
- Shc1 (src homology 2 domain-containing transforming protein C1)
- Slc8a1 (solute carrier family 8 (sodium/calcium exchanger), member 1)
- Smyd1 (SET and MYND domain containing 1)
- Tead1 (TEA domain family member 1)
- Tgfb2 (transforming growth factor, beta 2)
- Tgfbr3 (transforming growth factor, beta receptor III)
- Ttn (titin)
- Txnrd2 (thioredoxin reductase 2)
- Ubp1 (upstream binding protein 1)
- Wasf2 (WASP family, member 2)
- Wnk1 (WNK lysine deficient protein kinase 1)
- Zfp36l1 (zinc finger protein 36, C3H type-like 1)

Identifier: MP:0010503
Synonyms: hypoplastic myocardial trabeculae; myocardium trabeculae hypoplasia
Parent terms: is a abnormal myocardial trabeculae morphology; is a myocardium hypoplasia
Child terms with annotated genes: trabecula carnea hypoplasia (46)
